Gene set: regulation of hemopoiesis
Species: Homo sapiens
Database: Harmonizome dataset GO Biological Process Annotations 2023
Description: Any process that modulates the frequency, rate or extent of hemopoiesis. (Gene Ontology, GO_1903706)
Link: http://amigo.geneontology.org/amigo/term/GO_1903706
Set type: biological process
Association: gene-biological process associations from curated gene annotations
Measurement: association by literature curation

Genes (15):
PTN, BRD1, KAT6B, GFI1B, SIGLEC15, ING5, BRPF1, PURB, MEAF6, NOTCH2, IL17D, MYSM1, KAT6A, BRPF3, MAFB
